PD083007
Homo sapiens, Probes & Drugs

Targets (5):
- CYP2C19 (cytochrome P450 family 2 subfamily C member 19): biochemical pActivity 4.58
- CYP2C9 (cytochrome P450 family 2 subfamily C member 9): biochemical pActivity 4.82
- CYP2D6 (cytochrome P450 family 2 subfamily D member 6 (gene/pseudogene)): biochemical pActivity 4.6
- CYP3A4 (cytochrome P450 family 3 subfamily A member 4): biochemical pActivity 5.18
- KDR (kinase insert domain receptor): biochemical pActivity 7.2
